Relations of Homo sapiens B9D1 in curated interaction databases, through Pathway Commons

B9D1 interacts with B9D2 (IntAct/BioGRID) [PMID 26638075, 27173435, 32726168, 33961781]; BFSP1 (BioGRID) [PMID 33961781]; CC2D2A (IntAct/BioGRID) [PMID 26638075]; CCL4 (BioGRID) [PMID 33961781]; CCL4L1 (BioGRID) [PMID 33961781]; CCL4L2 (BioGRID) [PMID 33961781]; CCT2 (IntAct/BioGRID) [PMID 26638075]; CCT3 (IntAct/BioGRID) [PMID 26638075]; CCT4 (IntAct/BioGRID) [PMID 26638075]; CCT5 (IntAct/BioGRID) [PMID 26638075]; CCT6A (IntAct/BioGRID) [PMID 26638075]; CCT7 (IntAct/BioGRID) [PMID 26638075]; CCT8 (IntAct/BioGRID) [PMID 26638075]; COQ6 (IntAct/BioGRID) [PMID 26638075]; EXOSC10 (BIND/IntAct/BioGRID/HPRD) [PMID 15231747]; IFI30 (BioGRID) [PMID 26186194]; INVS (IntAct/BioGRID) [PMID 26638075]; LIG4 (BioGRID) [PMID 22990118]; MKS1 (IntAct/BioGRID) [PMID 26638075, 27173435, 32726168]; MTR (IntAct/BioGRID) [PMID 26638075]; PDCL3 (IntAct/BioGRID) [PMID 26638075]; PFDN4 (IntAct/BioGRID) [PMID 26638075]; POSTN (IntAct/BioGRID) [PMID 27173435]; PRNP (BioGRID) [PMID 36543142]; RAB7A (BioGRID) [PMID 34432599].
B9D1 interacts with RUVBL1 (IntAct/BioGRID) [PMID 26638075]; TCP1 (IntAct/BioGRID) [PMID 26638075]; TCTN1 (BioGRID) [PMID 33961781]; TCTN2 (BioGRID) [PMID 33961781]; TMEM17 (IntAct/BioGRID) [PMID 26638075]; TMEM231 (IntAct/BioGRID) [PMID 26186194, 27173435, 28514442, 33961781]; TXNDC9 (IntAct/BioGRID) [PMID 26638075].
B9D1 is in a complex with AHI1 (IntAct) [PMID 14681455, 22179047, 28401750, 32726168]; B9D2 (IntAct) [PMID 14681455, 22179047, 28401750, 32726168]; CC2D2A (IntAct) [PMID 14681455, 22179047, 28401750, 32726168]; MKS1 (IntAct) [PMID 14681455, 22179047, 28401750, 32726168]; TCTN1 (IntAct) [PMID 14681455, 22179047, 28401750, 32726168]; TCTN2 (IntAct) [PMID 14681455, 22179047, 28401750, 32726168]; TCTN3 (IntAct) [PMID 14681455, 22179047, 28401750, 32726168]; TMEM107 (IntAct) [PMID 14681455, 22179047, 28401750, 32726168]; TMEM17 (IntAct) [PMID 14681455, 22179047, 28401750, 32726168]; TMEM216 (IntAct) [PMID 14681455, 22179047, 28401750, 32726168]; TMEM231 (IntAct) [PMID 14681455, 22179047, 28401750, 32726168]; TMEM237 (IntAct) [PMID 14681455, 22179047, 28401750, 32726168]; TMEM67 (IntAct) [PMID 14681455, 22179047, 28401750, 32726168].